# response to xenobiotic stimulus (GO:0009410)

Organism: Homo sapiens
Source: miEAA, GO Annotations indirect mature

microRNAs (1173):
hsa-let-7a-3p, hsa-let-7a-5p, hsa-let-7b-5p, hsa-let-7c-5p, hsa-let-7d-5p, hsa-let-7e-5p, hsa-let-7f-2-3p, hsa-let-7f-5p, hsa-let-7g-5p, hsa-let-7i-5p, hsa-miR-1-3p, hsa-miR-1-5p, hsa-miR-101-3p, hsa-miR-103a-3p, hsa-miR-105-5p, hsa-miR-106a-3p, hsa-miR-106a-5p, hsa-miR-106b-3p, hsa-miR-106b-5p, hsa-miR-107, hsa-miR-10a-3p, hsa-miR-10b-5p, hsa-miR-1180-5p, hsa-miR-1183, hsa-miR-1185-1-3p,
hsa-miR-1185-2-3p, hsa-miR-1193, hsa-miR-1197, hsa-miR-1199-3p, hsa-miR-1200, hsa-miR-1205, hsa-miR-1208, hsa-miR-122-5p, hsa-miR-1226-3p, hsa-miR-1226-5p, hsa-miR-1227-3p, hsa-miR-1228-3p, hsa-miR-1229-3p, hsa-miR-122b-3p, hsa-miR-122b-5p, hsa-miR-1233-3p, hsa-miR-1233-5p, hsa-miR-1234-3p, hsa-miR-124-3p, hsa-miR-1243, hsa-miR-1248, hsa-miR-1249-5p, hsa-miR-1250-3p, hsa-miR-1251-3p, hsa-miR-1252-3p,
hsa-miR-1252-5p, hsa-miR-1253, hsa-miR-1257, hsa-miR-1258, hsa-miR-125a-3p, hsa-miR-125a-5p, hsa-miR-125b-2-3p, hsa-miR-125b-5p, hsa-miR-126-3p, hsa-miR-126-5p, hsa-miR-1260b, hsa-miR-1264, hsa-miR-1266-5p, hsa-miR-1267, hsa-miR-127-5p, hsa-miR-1271-3p, hsa-miR-1271-5p, hsa-miR-1273h-5p, hsa-miR-1275, hsa-miR-1276, hsa-miR-1279, hsa-miR-128-3p, hsa-miR-1284, hsa-miR-1288-3p, hsa-miR-129-2-3p,
hsa-miR-129-5p, hsa-miR-1291, hsa-miR-1293, hsa-miR-1294, hsa-miR-1295b-5p, hsa-miR-1296-5p, hsa-miR-1297, hsa-miR-1299, hsa-miR-1304-3p, hsa-miR-1304-5p, hsa-miR-1305, hsa-miR-1306-3p, hsa-miR-1307-3p, hsa-miR-130a-3p, hsa-miR-130a-5p, hsa-miR-130b-3p, hsa-miR-130b-5p, hsa-miR-132-3p, hsa-miR-1321, hsa-miR-1322, hsa-miR-1323, hsa-miR-133a-3p, hsa-miR-134-5p, hsa-miR-135a-5p, hsa-miR-135b-5p,
hsa-miR-136-5p, hsa-miR-137-3p, hsa-miR-138-2-3p, hsa-miR-138-5p, hsa-miR-139-5p, hsa-miR-140-3p, hsa-miR-140-5p, hsa-miR-141-3p, hsa-miR-142-3p, hsa-miR-142-5p, hsa-miR-143-3p, hsa-miR-145-3p, hsa-miR-145-5p, hsa-miR-1468-3p, hsa-miR-146a-5p, hsa-miR-1471, hsa-miR-147a, hsa-miR-148a-3p, hsa-miR-148a-5p, hsa-miR-148b-3p, hsa-miR-149-3p, hsa-miR-149-5p, hsa-miR-150-3p, hsa-miR-151a-5p, hsa-miR-152-3p,
hsa-miR-153-3p, hsa-miR-153-5p, hsa-miR-1537-3p, hsa-miR-154-5p, hsa-miR-155-5p, hsa-miR-15a-3p, hsa-miR-15a-5p, hsa-miR-15b-5p, hsa-miR-16-1-3p, hsa-miR-16-2-3p, hsa-miR-16-5p, hsa-miR-17-5p, hsa-miR-181a-5p, hsa-miR-181b-5p, hsa-miR-181c-5p, hsa-miR-181d-5p, hsa-miR-182-5p, hsa-miR-1825, hsa-miR-1827, hsa-miR-183-3p, hsa-miR-183-5p, hsa-miR-184, hsa-miR-185-3p, hsa-miR-185-5p, hsa-miR-186-5p,
hsa-miR-18a-3p, hsa-miR-18a-5p, hsa-miR-18b-5p, hsa-miR-1908-5p, hsa-miR-190a-3p, hsa-miR-190b-5p, hsa-miR-1910-3p, hsa-miR-1912-3p, hsa-miR-1913, hsa-miR-1914-5p, hsa-miR-1915-3p, hsa-miR-1915-5p, hsa-miR-192-5p, hsa-miR-193a-3p, hsa-miR-193b-3p, hsa-miR-195-3p, hsa-miR-195-5p, hsa-miR-196a-3p, hsa-miR-196a-5p, hsa-miR-196b-5p, hsa-miR-198, hsa-miR-199a-5p, hsa-miR-199b-5p, hsa-miR-19a-3p, hsa-miR-19a-5p,
hsa-miR-19b-1-5p, hsa-miR-19b-2-5p, hsa-miR-19b-3p, hsa-miR-200a-3p, hsa-miR-200a-5p, hsa-miR-200b-3p, hsa-miR-200c-3p, hsa-miR-202-3p, hsa-miR-202-5p, hsa-miR-203a-3p, hsa-miR-203a-5p, hsa-miR-204-3p, hsa-miR-204-5p, hsa-miR-205-5p, hsa-miR-2054, hsa-miR-206, hsa-miR-20a-5p, hsa-miR-20b-3p, hsa-miR-20b-5p, hsa-miR-21-3p, hsa-miR-21-5p, hsa-miR-211-3p, hsa-miR-211-5p, hsa-miR-2113, hsa-miR-2115-3p,
hsa-miR-2115-5p, hsa-miR-2116-5p, hsa-miR-2117, hsa-miR-212-3p, hsa-miR-214-3p, hsa-miR-214-5p, hsa-miR-215-5p, hsa-miR-216a-5p, hsa-miR-216b-3p, hsa-miR-216b-5p, hsa-miR-218-1-3p, hsa-miR-218-5p, hsa-miR-22-5p, hsa-miR-221-3p, hsa-miR-221-5p, hsa-miR-222-3p, hsa-miR-223-3p, hsa-miR-223-5p, hsa-miR-224-3p, hsa-miR-224-5p, hsa-miR-2276-3p, hsa-miR-2392, hsa-miR-23a-3p, hsa-miR-23a-5p, hsa-miR-23b-3p,
hsa-miR-23b-5p, hsa-miR-23c, hsa-miR-24-2-5p, hsa-miR-24-3p, hsa-miR-2467-3p, hsa-miR-2467-5p, hsa-miR-25-3p, hsa-miR-25-5p, hsa-miR-2682-5p, hsa-miR-26a-1-3p, hsa-miR-26a-5p, hsa-miR-26b-5p, hsa-miR-27a-3p, hsa-miR-27a-5p, hsa-miR-27b-3p, hsa-miR-28-3p, hsa-miR-2861, hsa-miR-297, hsa-miR-298, hsa-miR-299-3p, hsa-miR-299-5p, hsa-miR-29a-3p, hsa-miR-29b-3p, hsa-miR-29c-3p, hsa-miR-301a-3p,
hsa-miR-301b-3p, hsa-miR-302a-3p, hsa-miR-302a-5p, hsa-miR-302b-3p, hsa-miR-302b-5p, hsa-miR-302c-3p, hsa-miR-302d-3p, hsa-miR-302d-5p, hsa-miR-302e, hsa-miR-3064-5p, hsa-miR-3065-5p, hsa-miR-3074-5p, hsa-miR-30a-3p, hsa-miR-30a-5p, hsa-miR-30b-3p, hsa-miR-30b-5p, hsa-miR-30c-1-3p, hsa-miR-30c-2-3p, hsa-miR-30c-5p, hsa-miR-30d-3p, hsa-miR-30d-5p, hsa-miR-30e-3p, hsa-miR-31-3p, hsa-miR-31-5p, hsa-miR-3117-3p,
hsa-miR-3121-3p, hsa-miR-3122, hsa-miR-3125, hsa-miR-3126-5p, hsa-miR-3127-5p, hsa-miR-3130-3p, hsa-miR-3133, hsa-miR-3134, hsa-miR-3135a, hsa-miR-3135b, hsa-miR-3137, hsa-miR-3140-5p, hsa-miR-3144-3p, hsa-miR-3147, hsa-miR-3148, hsa-miR-3149, hsa-miR-3150b-3p, hsa-miR-3152-5p, hsa-miR-3153, hsa-miR-3155a, hsa-miR-3155b, hsa-miR-3157-5p, hsa-miR-3159, hsa-miR-3162-3p, hsa-miR-3163,
hsa-miR-3170, hsa-miR-3173-3p, hsa-miR-3173-5p, hsa-miR-3174, hsa-miR-3175, hsa-miR-3178, hsa-miR-3179, hsa-miR-3180-5p, hsa-miR-3183, hsa-miR-3185, hsa-miR-3189-5p, hsa-miR-3190-5p, hsa-miR-3191-5p, hsa-miR-3194-3p, hsa-miR-3199, hsa-miR-32-5p, hsa-miR-3200-5p, hsa-miR-3201, hsa-miR-3202, hsa-miR-320a-3p, hsa-miR-320b, hsa-miR-320c, hsa-miR-320d, hsa-miR-320e, hsa-miR-323a-3p,
hsa-miR-323a-5p, hsa-miR-323b-3p, hsa-miR-324-3p, hsa-miR-326, hsa-miR-329-3p, hsa-miR-330-5p, hsa-miR-331-3p, hsa-miR-331-5p, hsa-miR-335-5p, hsa-miR-338-3p, hsa-miR-339-5p, hsa-miR-33a-3p, hsa-miR-33a-5p, hsa-miR-33b-5p, hsa-miR-340-5p, hsa-miR-342-5p, hsa-miR-345-5p, hsa-miR-34a-3p, hsa-miR-34a-5p, hsa-miR-34b-3p, hsa-miR-34b-5p, hsa-miR-34c-3p, hsa-miR-34c-5p, hsa-miR-3529-3p, hsa-miR-3609,
hsa-miR-361-3p, hsa-miR-3612, hsa-miR-3613-3p, hsa-miR-3616-3p, hsa-miR-3616-5p, hsa-miR-3619-5p, hsa-miR-362-3p, hsa-miR-3620-3p, hsa-miR-3622b-5p, hsa-miR-363-3p, hsa-miR-3648, hsa-miR-3652, hsa-miR-365a-3p, hsa-miR-365a-5p, hsa-miR-365b-5p, hsa-miR-3661, hsa-miR-3663-5p, hsa-miR-3664-3p, hsa-miR-3665, hsa-miR-3666, hsa-miR-367-3p, hsa-miR-367-5p, hsa-miR-3670, hsa-miR-3672, hsa-miR-3679-3p,
hsa-miR-3680-3p, hsa-miR-3688-5p, hsa-miR-3689a-3p, hsa-miR-3689b-3p, hsa-miR-3689c, hsa-miR-369-3p, hsa-miR-3690, hsa-miR-3691-3p, hsa-miR-3692-3p, hsa-miR-370-3p, hsa-miR-3714, hsa-miR-371a-3p, hsa-miR-371a-5p, hsa-miR-371b-5p, hsa-miR-372-3p, hsa-miR-372-5p, hsa-miR-373-3p, hsa-miR-373-5p, hsa-miR-374a-5p, hsa-miR-374b-5p, hsa-miR-375-3p, hsa-miR-376c-3p, hsa-miR-377-3p, hsa-miR-377-5p, hsa-miR-378a-3p,
hsa-miR-378a-5p, hsa-miR-378b, hsa-miR-378c, hsa-miR-378d, hsa-miR-378e, hsa-miR-378f, hsa-miR-378g, hsa-miR-378h, hsa-miR-378i, hsa-miR-378j, hsa-miR-379-3p, hsa-miR-380-3p, hsa-miR-380-5p, hsa-miR-381-5p, hsa-miR-382-5p, hsa-miR-383-3p, hsa-miR-383-5p, hsa-miR-3907, hsa-miR-3910, hsa-miR-3912-3p, hsa-miR-3912-5p, hsa-miR-3913-5p, hsa-miR-3916, hsa-miR-3919, hsa-miR-3922-5p,
hsa-miR-3925-3p, hsa-miR-3926, hsa-miR-3927-3p, hsa-miR-3928-5p, hsa-miR-3934-5p, hsa-miR-3940-5p, hsa-miR-3941, hsa-miR-3942-5p, hsa-miR-3960, hsa-miR-3973, hsa-miR-3978, hsa-miR-409-3p, hsa-miR-409-5p, hsa-miR-410-3p, hsa-miR-411-3p, hsa-miR-411-5p, hsa-miR-422a, hsa-miR-423-3p, hsa-miR-423-5p, hsa-miR-424-5p, hsa-miR-425-3p, hsa-miR-425-5p, hsa-miR-4251, hsa-miR-4255, hsa-miR-4257,
hsa-miR-4261, hsa-miR-4262, hsa-miR-4269, hsa-miR-4270, hsa-miR-4273, hsa-miR-4276, hsa-miR-4279, hsa-miR-4284, hsa-miR-4287, hsa-miR-4289, hsa-miR-429, hsa-miR-4290, hsa-miR-4292, hsa-miR-4293, hsa-miR-4295, hsa-miR-4299, hsa-miR-4302, hsa-miR-4303, hsa-miR-4306, hsa-miR-4308, hsa-miR-431-5p, hsa-miR-4310, hsa-miR-4311, hsa-miR-4315, hsa-miR-4316,
hsa-miR-4318, hsa-miR-432-3p, hsa-miR-4323, hsa-miR-4324, hsa-miR-4325, hsa-miR-4329, hsa-miR-433-5p, hsa-miR-4418, hsa-miR-4423-3p, hsa-miR-4423-5p, hsa-miR-4424, hsa-miR-4425, hsa-miR-4426, hsa-miR-4428, hsa-miR-4429, hsa-miR-4430, hsa-miR-4432, hsa-miR-4434, hsa-miR-4435, hsa-miR-4436a, hsa-miR-4436b-5p, hsa-miR-4438, hsa-miR-4441, hsa-miR-4445-5p, hsa-miR-4446-5p,
hsa-miR-4447, hsa-miR-4450, hsa-miR-4451, hsa-miR-4456, hsa-miR-4457, hsa-miR-4458, hsa-miR-4464, hsa-miR-4465, hsa-miR-4472, hsa-miR-4474-3p, hsa-miR-448, hsa-miR-4482-3p, hsa-miR-4483, hsa-miR-4492, hsa-miR-4495, hsa-miR-4498, hsa-miR-449a, hsa-miR-449b-5p, hsa-miR-449c-5p, hsa-miR-4500, hsa-miR-4504, hsa-miR-4505, hsa-miR-4508, hsa-miR-450a-1-3p, hsa-miR-450b-5p,
hsa-miR-4510, hsa-miR-4511, hsa-miR-4512, hsa-miR-4514, hsa-miR-4516, hsa-miR-4518, hsa-miR-451a, hsa-miR-451b, hsa-miR-452-3p, hsa-miR-4520-2-3p, hsa-miR-4520-3p, hsa-miR-4524a-3p, hsa-miR-4524a-5p, hsa-miR-4524b-5p, hsa-miR-4525, hsa-miR-4528, hsa-miR-4529-3p, hsa-miR-4529-5p, hsa-miR-4530, hsa-miR-4531, hsa-miR-4533, hsa-miR-4537, hsa-miR-4539, hsa-miR-454-3p, hsa-miR-455-3p,
hsa-miR-455-5p, hsa-miR-4633-3p, hsa-miR-4634, hsa-miR-4637, hsa-miR-4638-5p, hsa-miR-4639-5p, hsa-miR-4642, hsa-miR-4643, hsa-miR-4644, hsa-miR-4645-3p, hsa-miR-4645-5p, hsa-miR-4646-5p, hsa-miR-4647, hsa-miR-4649-3p, hsa-miR-4651, hsa-miR-4652-5p, hsa-miR-4655-5p, hsa-miR-4659a-5p, hsa-miR-4659b-5p, hsa-miR-466, hsa-miR-4662b, hsa-miR-4664-5p, hsa-miR-4665-3p, hsa-miR-4665-5p, hsa-miR-4666a-3p,
hsa-miR-4666a-5p, hsa-miR-4667-3p, hsa-miR-4668-5p, hsa-miR-4670-3p, hsa-miR-4672, hsa-miR-4673, hsa-miR-4677-3p, hsa-miR-4677-5p, hsa-miR-4680-5p, hsa-miR-4682, hsa-miR-4684-3p, hsa-miR-4685-3p, hsa-miR-4685-5p, hsa-miR-4690-3p, hsa-miR-4691-3p, hsa-miR-4691-5p, hsa-miR-4692, hsa-miR-4694-3p, hsa-miR-4695-3p, hsa-miR-4698, hsa-miR-4699-3p, hsa-miR-4699-5p, hsa-miR-4700-3p, hsa-miR-4703-3p, hsa-miR-4703-5p,
hsa-miR-4707-5p, hsa-miR-4708-5p, hsa-miR-4709-3p, hsa-miR-4711-5p, hsa-miR-4715-3p, hsa-miR-4715-5p, hsa-miR-4716-3p, hsa-miR-4717-3p, hsa-miR-4719, hsa-miR-4720-3p, hsa-miR-4720-5p, hsa-miR-4721, hsa-miR-4722-3p, hsa-miR-4722-5p, hsa-miR-4723-3p, hsa-miR-4723-5p, hsa-miR-4726-3p, hsa-miR-4728-3p, hsa-miR-4728-5p, hsa-miR-4731-5p, hsa-miR-4732-5p, hsa-miR-4733-3p, hsa-miR-4735-3p, hsa-miR-4735-5p, hsa-miR-4737,
hsa-miR-4739, hsa-miR-4740-3p, hsa-miR-4742-5p, hsa-miR-4746-3p, hsa-miR-4747-5p, hsa-miR-4748, hsa-miR-4753-3p, hsa-miR-4756-3p, hsa-miR-4756-5p, hsa-miR-4758-3p, hsa-miR-4761-5p, hsa-miR-4762-5p, hsa-miR-4763-5p, hsa-miR-4765, hsa-miR-4768-3p, hsa-miR-4772-3p, hsa-miR-4772-5p, hsa-miR-4773, hsa-miR-4774-3p, hsa-miR-4775, hsa-miR-4776-3p, hsa-miR-4781-3p, hsa-miR-4782-5p, hsa-miR-4784, hsa-miR-4786-5p,
hsa-miR-4789-3p, hsa-miR-4789-5p, hsa-miR-4791, hsa-miR-4793-3p, hsa-miR-4794, hsa-miR-4796-3p, hsa-miR-4797-5p, hsa-miR-4799-3p, hsa-miR-4800-3p, hsa-miR-4802-3p, hsa-miR-4803, hsa-miR-4804-3p, hsa-miR-483-3p, hsa-miR-484, hsa-miR-485-5p, hsa-miR-486-5p, hsa-miR-487b-3p, hsa-miR-488-3p, hsa-miR-489-3p, hsa-miR-490-3p, hsa-miR-491-3p, hsa-miR-491-5p, hsa-miR-494-3p, hsa-miR-495-3p, hsa-miR-496,
hsa-miR-497-5p, hsa-miR-498-5p, hsa-miR-499a-5p, hsa-miR-5000-3p, hsa-miR-5000-5p, hsa-miR-5001-3p, hsa-miR-5001-5p, hsa-miR-5002-3p, hsa-miR-5003-5p, hsa-miR-5009-3p, hsa-miR-5009-5p, hsa-miR-500a-3p, hsa-miR-5010-3p, hsa-miR-5010-5p, hsa-miR-503-5p, hsa-miR-504-3p, hsa-miR-504-5p, hsa-miR-505-3p, hsa-miR-506-3p, hsa-miR-506-5p, hsa-miR-507, hsa-miR-508-5p, hsa-miR-5087, hsa-miR-5088-3p, hsa-miR-5089-3p,
hsa-miR-5089-5p, hsa-miR-509-3-5p, hsa-miR-509-5p, hsa-miR-510-3p, hsa-miR-510-5p, hsa-miR-512-3p, hsa-miR-512-5p, hsa-miR-513a-5p, hsa-miR-513b-3p, hsa-miR-513b-5p, hsa-miR-513c-5p, hsa-miR-514a-3p, hsa-miR-514b-3p, hsa-miR-514b-5p, hsa-miR-515-5p, hsa-miR-516a-5p, hsa-miR-516b-5p, hsa-miR-518c-5p, hsa-miR-5193, hsa-miR-5195-3p, hsa-miR-5196-5p, hsa-miR-5197-3p, hsa-miR-5197-5p, hsa-miR-519a-3p, hsa-miR-519b-3p,
hsa-miR-519c-3p, hsa-miR-519d-3p, hsa-miR-519d-5p, hsa-miR-519e-5p, hsa-miR-520a-3p, hsa-miR-520a-5p, hsa-miR-520b-3p, hsa-miR-520c-3p, hsa-miR-520d-3p, hsa-miR-520d-5p, hsa-miR-520e-3p, hsa-miR-520f-3p, hsa-miR-520g-3p, hsa-miR-520h, hsa-miR-522-3p, hsa-miR-523-3p, hsa-miR-524-3p, hsa-miR-524-5p, hsa-miR-525-3p, hsa-miR-525-5p, hsa-miR-526b-3p, hsa-miR-526b-5p, hsa-miR-532-3p, hsa-miR-539-5p, hsa-miR-541-3p,
hsa-miR-541-5p, hsa-miR-542-3p, hsa-miR-544b, hsa-miR-545-3p, hsa-miR-545-5p, hsa-miR-548a-5p, hsa-miR-548aa, hsa-miR-548ab, hsa-miR-548ac, hsa-miR-548ad-5p, hsa-miR-548ae-3p, hsa-miR-548ae-5p, hsa-miR-548ah-3p, hsa-miR-548ah-5p, hsa-miR-548aj-3p, hsa-miR-548aj-5p, hsa-miR-548ak, hsa-miR-548am-3p, hsa-miR-548am-5p, hsa-miR-548an, hsa-miR-548ao-5p, hsa-miR-548ap-3p, hsa-miR-548ap-5p, hsa-miR-548aq-3p, hsa-miR-548aq-5p,
hsa-miR-548ar-5p, hsa-miR-548as-5p, hsa-miR-548au-3p, hsa-miR-548au-5p, hsa-miR-548av-5p, hsa-miR-548aw, hsa-miR-548ax, hsa-miR-548ay-5p, hsa-miR-548b-5p, hsa-miR-548bb-3p, hsa-miR-548bb-5p, hsa-miR-548c-3p, hsa-miR-548c-5p, hsa-miR-548d-3p, hsa-miR-548d-5p, hsa-miR-548f-5p, hsa-miR-548g-5p, hsa-miR-548h-3p, hsa-miR-548h-5p, hsa-miR-548i, hsa-miR-548j-3p, hsa-miR-548j-5p, hsa-miR-548k, hsa-miR-548l, hsa-miR-548o-3p,
hsa-miR-548o-5p, hsa-miR-548q, hsa-miR-548s, hsa-miR-548t-3p, hsa-miR-548u, hsa-miR-548w, hsa-miR-548x-3p, hsa-miR-548x-5p, hsa-miR-548y, hsa-miR-548z, hsa-miR-550a-3-5p, hsa-miR-550a-5p, hsa-miR-550b-2-5p, hsa-miR-551b-5p, hsa-miR-556-5p, hsa-miR-557, hsa-miR-5571-5p, hsa-miR-5572, hsa-miR-558, hsa-miR-5580-3p, hsa-miR-5580-5p, hsa-miR-5582-3p, hsa-miR-5586-3p, hsa-miR-5587-3p, hsa-miR-5587-5p,
hsa-miR-5588-5p, hsa-miR-5589-3p, hsa-miR-5589-5p, hsa-miR-559, hsa-miR-5590-3p, hsa-miR-5590-5p, hsa-miR-561-3p, hsa-miR-561-5p, hsa-miR-563, hsa-miR-564, hsa-miR-567, hsa-miR-568, hsa-miR-5680, hsa-miR-5685, hsa-miR-5688, hsa-miR-5691, hsa-miR-5692a, hsa-miR-5692b, hsa-miR-5692c, hsa-miR-5693, hsa-miR-5694, hsa-miR-5695, hsa-miR-5697, hsa-miR-5698, hsa-miR-5699-5p,
hsa-miR-570-3p, hsa-miR-5701, hsa-miR-5703, hsa-miR-5706, hsa-miR-573, hsa-miR-574-5p, hsa-miR-576-3p, hsa-miR-578, hsa-miR-5787, hsa-miR-580-3p, hsa-miR-582-5p, hsa-miR-586, hsa-miR-590-3p, hsa-miR-590-5p, hsa-miR-593-3p, hsa-miR-593-5p, hsa-miR-595, hsa-miR-599, hsa-miR-603, hsa-miR-606, hsa-miR-607, hsa-miR-6074, hsa-miR-6076, hsa-miR-6077, hsa-miR-6078,
hsa-miR-6079, hsa-miR-608, hsa-miR-6081, hsa-miR-6084, hsa-miR-6086, hsa-miR-6089, hsa-miR-610, hsa-miR-6124, hsa-miR-6127, hsa-miR-6129, hsa-miR-613, hsa-miR-6130, hsa-miR-6131, hsa-miR-6133, hsa-miR-615-3p, hsa-miR-615-5p, hsa-miR-616-3p, hsa-miR-616-5p, hsa-miR-6165, hsa-miR-619-3p, hsa-miR-619-5p, hsa-miR-621, hsa-miR-622, hsa-miR-624-3p, hsa-miR-625-5p,
hsa-miR-629-5p, hsa-miR-630, hsa-miR-631, hsa-miR-640, hsa-miR-646, hsa-miR-647, hsa-miR-648, hsa-miR-649, hsa-miR-6499-3p, hsa-miR-6499-5p, hsa-miR-650, hsa-miR-6500-3p, hsa-miR-6500-5p, hsa-miR-6501-5p, hsa-miR-6504-3p, hsa-miR-6504-5p, hsa-miR-6506-5p, hsa-miR-6507-3p, hsa-miR-6509-5p, hsa-miR-651-3p, hsa-miR-6511a-3p, hsa-miR-6511a-5p, hsa-miR-6511b-3p, hsa-miR-6512-3p, hsa-miR-6513-5p,
hsa-miR-6514-3p, hsa-miR-6516-5p, hsa-miR-653-3p, hsa-miR-654-5p, hsa-miR-655-3p, hsa-miR-655-5p, hsa-miR-657, hsa-miR-659-3p, hsa-miR-660-3p, hsa-miR-663a, hsa-miR-664a-5p, hsa-miR-665, hsa-miR-668-3p, hsa-miR-671-5p, hsa-miR-6715b-5p, hsa-miR-6720-5p, hsa-miR-6721-5p, hsa-miR-6722-5p, hsa-miR-6727-3p, hsa-miR-6731-3p, hsa-miR-6731-5p, hsa-miR-6733-3p, hsa-miR-6733-5p, hsa-miR-6735-3p, hsa-miR-6737-5p,
hsa-miR-6739-3p, hsa-miR-6739-5p, hsa-miR-6741-3p, hsa-miR-6743-3p, hsa-miR-6746-5p, hsa-miR-6747-3p, hsa-miR-6747-5p, hsa-miR-6748-3p, hsa-miR-6748-5p, hsa-miR-6749-3p, hsa-miR-675-3p, hsa-miR-6752-3p, hsa-miR-6754-5p, hsa-miR-6756-5p, hsa-miR-6757-3p, hsa-miR-6758-3p, hsa-miR-6758-5p, hsa-miR-6759-5p, hsa-miR-676-5p, hsa-miR-6760-3p, hsa-miR-6760-5p, hsa-miR-6761-5p, hsa-miR-6763-3p, hsa-miR-6764-3p, hsa-miR-6764-5p,
hsa-miR-6765-5p, hsa-miR-6766-5p, hsa-miR-6768-5p, hsa-miR-6769a-5p, hsa-miR-6769b-3p, hsa-miR-6769b-5p, hsa-miR-6770-5p, hsa-miR-6771-5p, hsa-miR-6777-3p, hsa-miR-6777-5p, hsa-miR-6778-3p, hsa-miR-6778-5p, hsa-miR-6779-3p, hsa-miR-6779-5p, hsa-miR-6780a-5p, hsa-miR-6783-5p, hsa-miR-6784-3p, hsa-miR-6784-5p, hsa-miR-6785-3p, hsa-miR-6785-5p, hsa-miR-6787-5p, hsa-miR-6788-5p, hsa-miR-6789-3p, hsa-miR-6790-3p, hsa-miR-6791-3p,
hsa-miR-6791-5p, hsa-miR-6792-3p, hsa-miR-6793-3p, hsa-miR-6793-5p, hsa-miR-6794-5p, hsa-miR-6796-3p, hsa-miR-6797-3p, hsa-miR-6797-5p, hsa-miR-6798-5p, hsa-miR-6799-3p, hsa-miR-6799-5p, hsa-miR-6801-5p, hsa-miR-6804-3p, hsa-miR-6805-3p, hsa-miR-6806-3p, hsa-miR-6806-5p, hsa-miR-6807-5p, hsa-miR-6808-5p, hsa-miR-6809-3p, hsa-miR-6811-3p, hsa-miR-6812-5p, hsa-miR-6818-5p, hsa-miR-6819-3p, hsa-miR-6819-5p, hsa-miR-6821-3p,
hsa-miR-6823-5p, hsa-miR-6824-3p, hsa-miR-6825-5p, hsa-miR-6826-3p, hsa-miR-6828-5p, hsa-miR-6829-3p, hsa-miR-6831-5p, hsa-miR-6832-3p, hsa-miR-6832-5p, hsa-miR-6836-3p, hsa-miR-6837-5p, hsa-miR-6838-5p, hsa-miR-6839-3p, hsa-miR-6839-5p, hsa-miR-6840-3p, hsa-miR-6840-5p, hsa-miR-6842-3p, hsa-miR-6843-3p, hsa-miR-6845-3p, hsa-miR-6846-3p, hsa-miR-6848-3p, hsa-miR-6849-3p, hsa-miR-6855-5p, hsa-miR-6856-3p, hsa-miR-6856-5p,
hsa-miR-6857-5p, hsa-miR-6859-5p, hsa-miR-6862-3p, hsa-miR-6864-3p, hsa-miR-6865-3p, hsa-miR-6867-5p, hsa-miR-6870-5p, hsa-miR-6873-5p, hsa-miR-6874-5p, hsa-miR-6875-3p, hsa-miR-6875-5p, hsa-miR-6877-3p, hsa-miR-6878-3p, hsa-miR-6880-5p, hsa-miR-6882-5p, hsa-miR-6883-5p, hsa-miR-6884-3p, hsa-miR-6885-3p, hsa-miR-6886-3p, hsa-miR-6889-3p, hsa-miR-6889-5p, hsa-miR-6890-3p, hsa-miR-6890-5p, hsa-miR-6891-5p, hsa-miR-6892-3p,
hsa-miR-6893-5p, hsa-miR-6894-5p, hsa-miR-7-1-3p, hsa-miR-7-2-3p, hsa-miR-7-5p, hsa-miR-708-5p, hsa-miR-7106-5p, hsa-miR-7107-5p, hsa-miR-7108-5p, hsa-miR-7109-3p, hsa-miR-711, hsa-miR-7110-3p, hsa-miR-7111-5p, hsa-miR-7112-3p, hsa-miR-7112-5p, hsa-miR-7113-3p, hsa-miR-7113-5p, hsa-miR-7114-3p, hsa-miR-7151-3p, hsa-miR-7152-5p, hsa-miR-7154-3p, hsa-miR-7156-5p, hsa-miR-7157-5p, hsa-miR-7159-5p, hsa-miR-7160-5p,
hsa-miR-7161-5p, hsa-miR-7162-3p, hsa-miR-744-3p, hsa-miR-744-5p, hsa-miR-758-5p, hsa-miR-760, hsa-miR-761, hsa-miR-762, hsa-miR-764, hsa-miR-765, hsa-miR-766-3p, hsa-miR-766-5p, hsa-miR-769-5p, hsa-miR-7703, hsa-miR-7704, hsa-miR-7706, hsa-miR-7845-5p, hsa-miR-7847-3p, hsa-miR-7849-3p, hsa-miR-7850-5p, hsa-miR-7853-5p, hsa-miR-7977, hsa-miR-7978, hsa-miR-8052, hsa-miR-8054,
hsa-miR-8058, hsa-miR-8062, hsa-miR-8063, hsa-miR-8066, hsa-miR-8068, hsa-miR-8069, hsa-miR-8072, hsa-miR-8073, hsa-miR-8074, hsa-miR-8075, hsa-miR-8080, hsa-miR-8084, hsa-miR-8085, hsa-miR-8485, hsa-miR-873-5p, hsa-miR-875-3p, hsa-miR-875-5p, hsa-miR-876-3p, hsa-miR-877-3p, hsa-miR-877-5p, hsa-miR-885-5p, hsa-miR-887-5p, hsa-miR-888-3p, hsa-miR-889-5p, hsa-miR-891a-3p,
hsa-miR-891a-5p, hsa-miR-891b, hsa-miR-892b, hsa-miR-892c-5p, hsa-miR-9-3p, hsa-miR-9-5p, hsa-miR-921, hsa-miR-92a-1-5p, hsa-miR-92a-2-5p, hsa-miR-92a-3p, hsa-miR-92b-3p, hsa-miR-93-3p, hsa-miR-93-5p, hsa-miR-938, hsa-miR-939-3p, hsa-miR-940, hsa-miR-942-3p, hsa-miR-943, hsa-miR-944, hsa-miR-95-3p, hsa-miR-9500, hsa-miR-96-5p, hsa-miR-98-5p
